Organism: Danio rerio
Source: Alliance of Genome Resources disease annotations
Evidence codes: IEA electronic annotation

Associated genes (4):
- dicer1 (dicer 1, ribonuclease III): implicated via orthology, IEA based on DICER1 (Hsa)
- fgf9 (fibroblast growth factor 9): implicated via orthology, IEA based on Fgf9 (Mmu)
- yy1a (YY1 transcription factor a): implicated via orthology, IEA based on Yy1 (Mmu)
- yy1b (YY1 transcription factor b): implicated via orthology, IEA based on Yy1 (Mmu)

Disease: pleuropulmonary blastoma
A pulmonary blastoma that derives from the lung or pleural cavity.
Identifier: DOID:4769
Synonyms: DICER1-RELATED PLEUROPULMONARY BLASTOMA CANCER PREDISPOSITION SYNDROME; PPB; PPB familial tumor and dysplasia syndrome; PPBFTDS
Parent terms: is a pulmonary blastoma
